Organism: Homo sapiens
Source: Harmonizome dataset GDSC Cell Line Gene Expression Profiles
Set type: cell line
Association: gene-cell line associations by differential expression of gene across cell lines
Measurement: gene expression by microarray

High expression (110):
SKIC8, CHCHD3, UBA3, APOC2, TOMM40, FRMD4B, GLB1L, APOE, ARL6IP5, INSL3, SHQ1, PLA2G6, INPP5F, MKLN1, ACOT7, CGGBP1, CEP63, BEST1, SLC67A1, WFDC1, MCOLN3, PLEKHA4, BIRC7, APOC1, PACSIN2,
BCAS3, SLC67A1-AS, ZFYVE16, SWAP70, SIRAL2, CCDC25, LZTS1, TYRP1, ROPN1B, KIF3C, HPS5, MIA, GPR137B, SDCBP, UBL3, DAAM2, TM2D1, ZFP64, GLRX2, EGR3, FBXO7, RPS6KA2, TSPAN14, HMG20B, LDB3,
ASB9, ZMYND8, MXI1, VAT1, SNX10, TMX4, ST6GALNAC2, PPP1R3C, OSBPL9, MAD2L1BP, DCT, CITED1, QPCT, PRKD3, DCTN6, CLIC4, TULP4, CDH19, EXOSC7, CCNH, NLGN1, TRAK2, MAFF, NUP50, SLC17A6,
ETNPPL, MEX3C, ITGB3, ASAH1, EVI5, PPP1R11, PMEL, TBC1D16, NSG1, TDRD3, MLANA, MPZ, PYGB, PDE6D, ST8SIA1, TNFRSF14, ZNF706, THBS2, S100B, GPR143, BIN3, SDC3, HMG20A, QDPR, SH2B3,
ST3GAL5, SLC13A3, PCMT1, MITF, REV3L, RMDN1, PKNOX2, THOC5, EHHADH, IFT81

Low expression (239):
MAGI1 CALB1 GPC3 GYS2 CYBB DOHH ESRRG SERPINB9 THBS1 OR2H2 ZNF669 H2BC10 ZNF480 DDX54 ZNF443 TAGLN SLC29A3 WDR18 IMPG2 INSL5 RAG1 LATS1 PSTPIP2 MSI1 STK17B
CD27 YARS2 HSF2BP UGT2B15 PPP2R1B MMP11 CHST15 GSTM5 LY6G5C MAN2B2 WDR45B XKR8 SLC35G2 PODXL AHSP COPG2IT1 DDX23 TDG ANKRD2 UBL4A STAB1 IKZF2 MYH2 PARD6A SLN
SULT1A2 TNFAIP2 POM121L9P KIR2DS5 LGALS8 SOX15 OR7C2 CACYBP TBKBP1 CA6 SPTA1 SOCS7 SSTR4 ARF5 PTH EPN3 COLEC12 IRS4 DDX25 SAA1 ZNF232 CBLL1 SLC24A3 SLC37A1 KRT6B
AQP1 TRAFD1 OR7E19P STARD3 ATXN2 ISG20L2 CEP72 TSNAXIP1 CRYBB1 COPG2 SLC22A3 LCT FLT3 TSPAN12 NFKBIA ZNF212 CYP4B1 LMO1 TAL1 CLEC4M UGT2A3 SH2D3A DUSP7 MS4A6A UNC93B1
MEGF6 WRNIP1 ZNF415 ZNF471 F8A1 GPR31 GPR15 GUCY1B1 CX3CR1 PARP11 HCAR3 RASSF9 HAAO IGHV1-69 SI KLRG1 ZNF384 CPLX2 SNAP91 GIMAP4 PLAG1 HAP1 SLA MOG NMBR
LARP4 EPB41L4A AP4M1 ATP5PF WDR4 ACADL F2RL1 SPIB JUN LRIT1 SERPINA7 INSIG2 TNFSF12 FMO5 TULP2 CD37 H3C10 LGR5 BAIAP3 FRAS1 TTTY15 H2BC5 PDE3A IGHG1 TTTY2
GCHFR NOTCH3 TBX21 WNT3 ACKR5 CDX2 GNGT2 HMX1 NLRP1 EFNA3 NMB GABRE AMBN MMP12 DRD5 CENPO KCNIP1 PALM ATP2A1 TUBA1C MKRN3 ENC1 UGT1A10 TFAP2B BEAN1
ZNF573 ST6GALNAC4 SCNN1G GPRC5D SFRP4 DOK4 CSH2 ID1 TNXB SSTR2 BCL11B HCG26 FGD6 KIR2DL2 MAK FKBPL RYR3 SLC17A4 ZBTB33 VIPR2 SPDEF HDGF RAB8A CRH ATP5MF
GEMIN4 GPR17 LRP1B BTN2A3P IRAG2 ZBED2 NRBP1 NTSR1 LPCAT4 GRIK4 FSCN3 ACSL6 METTL17 MYL2 CBLIF MTA2 RHO TAAR2 OSBP2 HINFP NOVA1 DNAJA4 SORL1 GGT1 PDS5A
DMTN CLXN ID3 BRINP2 AGAP2 KCNB2 CCDC87 CLDN16 HBB TFG NGF HNRNPC TNFRSF10C TDP1

Gene set: ACN
